Organism: Homo sapiens
Source: Enrichr library Jensen TISSUES (part 3 of 5)
Set type: genes or proteins expressed in a tissue or cell type
Resource: http://tissues.jensenlab.org/

Genes, continued:
INTS11, INTS12, INTS14, INTS15, INTS4, INTS5, INTS6, INTS6L, INTS8, INTU, IP6K1, IP6K2, IP6K3, IPCEF1, IPMK, IPO13, IPO4, IPO5, IPO7, IPO8, IPPK, IQCB1, IQCC, IQCE, IQCH,
IQCJ, IQCK, IQGAP1, IQGAP2, IQGAP3, IQSEC1, IQUB, IRAG1, IRAG2, IRAK1, IRAK1BP1, IRAK2, IRAK3, IRAK4, IRF1, IRF2, IRF2BP1, IRF2BP2, IRF2BPL, IRF3, IRF7, IRF8, IRF9, IRGC, IRGQ,
IRS1, IRS2, IRS4, IRX1, IRX2, IRX6, ISCA2, ISCU, ISG15, ISG20L2, ISL1, ISLR, ISM1, ISM2, ISOC2, IST1, ISX, ISY1, ISYNA1, ITCH, ITFG1, ITFG2, ITGA1, ITGA11, ITGA2,
ITGA3, ITGA5, ITGA6, ITGA7, ITGA9, ITGAD, ITGAE, ITGAV, ITGB1, ITGB2, ITGB3BP, ITGB4, ITGB5, ITGB6, ITGB7, ITGB8, ITGBL1, ITIH1, ITIH3, ITIH5, ITLN1, ITM2A, ITM2B, ITPA, ITPK1,
ITPKA, ITPKC, ITPR2, ITPR3, ITPRID1, ITPRIPL1, ITSN1, ITSN2, IVD, IVNS1ABP, IWS1, IZUMO2, IZUMO3, IZUMO4, JADE1, JADE3, JAG1, JAG2, JAK1, JAK2, JAKMIP1, JAKMIP2, JAKMIP3, JAM3, JAML,
JARID2, JAZF1, JCAD, JCHAIN, JDP2, JHY, JKAMP, JMJD1C, JMJD4, JMJD6, JMY, JOSD1, JPH1, JPH2, JPH3, JPT1, JPT2, JRKL, JSRP1, JTB, JUN, JUNB, JUND, JUP, KAAG1,
KALRN, KANK1, KANK2, KANK3, KANK4, KANSL1, KANSL1L, KANSL2, KANSL3, KARS1, KASH5, KAT2A, KAT2B, KAT5, KAT6A, KAT6B, KAT7, KATNA1, KATNAL1, KATNAL2, KATNB1, KATNBL1, KATNIP, KAZALD1, KAZN,
KBTBD11, KBTBD13, KBTBD2, KBTBD4, KBTBD6, KBTBD7, KBTBD8, KCMF1, KCNA1, KCNA10, KCNA2, KCNA4, KCNA5, KCNA6, KCNAB1, KCNAB2, KCNB1, KCNC1, KCNC2, KCND1, KCND2, KCND3, KCNE1, KCNE4, KCNE5,
KCNF1, KCNG1, KCNG2, KCNG4, KCNH2, KCNH3, KCNH5, KCNH6, KCNH7, KCNIP1, KCNIP3, KCNIP4, KCNJ10, KCNJ12, KCNJ13, KCNJ15, KCNJ16, KCNJ2, KCNJ3, KCNJ4, KCNJ5, KCNJ5-AS1, KCNJ6, KCNJ8, KCNK1,
KCNK10, KCNK15, KCNK16, KCNK3, KCNK6, KCNMA1, KCNMB1, KCNMB2, KCNMB3, KCNN2, KCNN3, KCNN4, KCNQ1, KCNQ2, KCNQ3, KCNQ5, KCNRG, KCNS2, KCNT2, KCTD10, KCTD11, KCTD13, KCTD14, KCTD16, KCTD17,
KCTD18, KCTD19, KCTD20, KCTD3, KCTD4, KCTD6, KCTD8, KCTD9, KDELR1, KDELR2, KDF1, KDM1A, KDM1B, KDM2A, KDM3B, KDM4A, KDM4D, KDM4E, KDM5A, KDM5B, KDM5D, KDM6A, KDM6B, KDM7A, KDM8,
KDSR, KEAP1, KEL, KERA, KGD4, KHDC3L, KHDC4, KHDRBS1, KHDRBS2, KHDRBS3, KHK, KHSRP, KIAA0087, KIAA0232, KIAA0319, KIAA0319L, KIAA0513, KIAA0586, KIAA0753, KIAA0825, KIAA0930, KIAA1143, KIAA1191, KIAA1217, KIAA1328,
KIAA1549, KIAA1549L, KIAA1586, KIAA1614, KIAA1671, KIAA1755, KIAA1958, KIF11, KIF12, KIF13A, KIF13B, KIF15, KIF16B, KIF17, KIF18A, KIF18B, KIF19, KIF1A, KIF1B, KIF1C, KIF20A, KIF20B, KIF21A, KIF21B, KIF23,
KIF25, KIF26A, KIF26B, KIF27, KIF2A, KIF2B, KIF2C, KIF3A, KIF3B, KIF4A, KIF4B, KIF5A, KIF5C, KIF6, KIF9, KIFAP3, KIFC1, KIFC2, KIN, KIR3DX1, KLB, KLC1, KLC2, KLC3, KLC4,
KLF1, KLF14, KLF15, KLF16, KLF17, KLF2, KLF3, KLF4, KLF5, KLF6, KLF7, KLF9, KLHDC1, KLHDC10, KLHDC2, KLHDC3, KLHDC4, KLHDC8A, KLHDC8B, KLHDC9, KLHL1, KLHL11, KLHL13, KLHL14, KLHL15,
KLHL17, KLHL18, KLHL20, KLHL25, KLHL29, KLHL3, KLHL31, KLHL32, KLHL33, KLHL34, KLHL35, KLHL36, KLHL38, KLHL4, KLHL40, KLHL41, KLHL5, KLHL6, KLHL7, KLHL8, KLHL9, KLK10, KLK13, KLK14, KLK5,
KLKB1, KLRB1, KLRG2, KM-PA-2, KMO, KMT2A, KMT2D, KMT5B, KMT5C, KNCN, KNG1, KNOP1, KNSTRN, KNTC1, KPNA1, KPNA2, KPNA3, KPNA4, KPNA5, KPNA6, KPNA7, KPNB1, KPRP, KPTN, KRABD1,
KRABD2, KRABD3, KRAS, KRCC1, KREMEN2, KRI1, KRR1, KRT10, KRT10-AS1, KRT13, KRT14, KRT15, KRT17, KRT18, KRT19, KRT20, KRT222, KRT23, KRT24, KRT31, KRT33A, KRT33B, KRT34, KRT37, KRT4,
KRT40, KRT5, KRT6A, KRT6B, KRT6C, KRT7, KRT71, KRT73, KRT74, KRT75, KRT76, KRT79, KRT8, KRT80, KRT82, KRT83, KRT86, KRT9, KRTAP15-1, KRTAP2-1, KRTAP2-2, KRTAP2-3, KRTAP20-3, KRTAP20-4, KRTAP22-2,
KRTAP24-1, KRTAP27-1, KRTAP3-2, KRTAP3-3, KRTAP8-1, KRTCAP3, KSR1, KSR2, KTI12, KTN1, KXD1, KY, KYAT1, KYAT3, KYNU, L1CAM, L1TD1, L3HYPDH, L3MBTL3, L3MBTL4, LACC1, LACTB, LACTB2, LAD1, LAGE3,
LAMA1, LAMA3, LAMA4, LAMB1, LAMB2, LAMB3, LAMB4, LAMC1, LAMC2, LAMP1, LAMP2, LAMP5, LAMTOR1, LAMTOR2, LAMTOR3, LAMTOR4, LAMTOR5, LANCL1, LANCL2, LANCL3, LAP3, LAPTM4A, LAPTM4B, LARGE1, LARP1B,
LARP4, LARP4B, LARP6, LARP7, LARS1, LARS2, LAS1L, LASP1, LATS1, LATS2, LAYN, LBH, LBP, LCA5, LCAT, LCLAT1, LCMT1, LCMT2, LCN10, LCN12, LCN15, LCN2, LCN8, LCNL1, LCOR,
LCORL, LCT, LDAF1, LDAH, LDB2, LDHA, LDHAL6A, LDHB, LDHD, LDLR, LDLRAD1, LDLRAD2, LDLRAD3, LDLRAD4, LDLRAP1, LDOC1, LEF1, LEFTY1, LEFTY2, LELP1, LEMD1, LEMD2, LEMD3, LENEP, LENG1,
LENG8, LENG9, LEO1, LEPR, LETM1, LETM2, LEUTX, LFNG, LGALS12, LGALS2, LGALS3, LGALS3BP, LGALS7, LGALS8, LGALS9, LGALS9B, LGALS9C, LGALSL, LGI1, LGI2, LGI3, LGI4, LGMN, LGR4, LGR5,
LGR6, LGSN, LHB, LHFPL1, LHFPL2, LHFPL4, LHFPL5, LHFPL7, LHPP, LHX1, LHX5, LHX6, LIAS, LIAT1, LIF, LIFR, LIG1, LIG3, LIG4, LILRA4, LILRB5, LIMA1, LIMCH1, LIME1, LIMK1,
LIMK2, LIMS1, LIN52, LIN54, LIN7B, LIN7C, LIN9, LINC01545, LINC01548, LINC01549, LINC01553, LINC01555, LINC01556, LINC01558, LINC01561, LINC01565, LINC01588, LINC01599, LINC01600, LINC01620, LINC02089, LINC02691, LINC02693, LINC02694, LINC02868,
LINC02872, LINC02875, LINC02897, LINC02898, LINC02902, LINC02907, LINC02908, LINC02914, LINC03042, LINC03122, LINGO2, LINGO4, LINS1, LIPA, LIPC, LIPE, LIPG, LIPH, LIPI, LIPJ, LIPK, LIPT1, LIPT2, LITAF, LIX1,
LIX1L, LKAAEAR1, LL0XNC01-19D8, LLGL1, LLGL2, LMAN1, LMAN1L, LMAN2L, LMBR1, LMBR1L, LMBRD1, LMBRD2, LMCD1, LMF2, LMLN, LMNA, LMNB1, LMNB2, LMNTD1, LMNTD2, LMO2, LMO7, LMO7DN, LMOD2, LMOD3,
LMTK2, LMX1A, LNP1, LNPEP, LNPK, LNX1, LNX2, LOC100128264, LOC100128374, LOC100131514, LOC100132247, LOC100132731, LOC100288332, LOC100288336, LOC100288966, LOC100506127, LOC100652824, LOC100653515, LOC100996378, LOC100996643, LOC101059935, LOC101060037, LOC101060360, LOC101060440, LOC151174,
LOC152586, LOC285095, LOC388813, LOC389603, LOC400891, LOC728741, LOC728763, LOC729974, LOC81691, LOH12CR2, LONP1, LONP2, LONRF1, LONRF3, LOXHD1, LOXL2, LOXL3, LPAR2, LPAR4, LPAR5, LPAR6, LPCAT1, LPCAT4, LPGAT1, LPIN1,
LPIN2, LPP, LRAT, LRATD1, LRATD2, LRBA, LRCH1, LRCH2, LRCH3, LRCH4, LRFN1, LRFN2, LRFN3, LRG1, LRGUK, LRIG1, LRIG2, LRIG3, LRIT2, LRIT3, LRMDA, LRP10, LRP12, LRP2BP, LRP4,
LRP5, LRP5L, LRP6, LRPAP1, LRPPRC, LRRC1, LRRC10, LRRC14, LRRC14B, LRRC15, LRRC17, LRRC18, LRRC19, LRRC2, LRRC23, LRRC25, LRRC26, LRRC27, LRRC28, LRRC3, LRRC31, LRRC34, LRRC36, LRRC37A, LRRC37A2,
LRRC37A3, LRRC37B, LRRC38, LRRC39, LRRC3B, LRRC4, LRRC40, LRRC41, LRRC42, LRRC43, LRRC45, LRRC46, LRRC47, LRRC49, LRRC4B, LRRC4C, LRRC52, LRRC53, LRRC55, LRRC56, LRRC57, LRRC59, LRRC61, LRRC63, LRRC66,
LRRC69, LRRC7, LRRC71, LRRC72, LRRC73, LRRC74A, LRRC75A, LRRC75B, LRRC8B, LRRC8C, LRRC8D, LRRC9, LRRCC1, LRRD1, LRRFIP1, LRRIQ1, LRRIQ3, LRRIQ4, LRRK1, LRRK2, LRRN1, LRRN2, LRRN3, LRRN4, LRRN4CL,
LRRTM1, LRSAM1, LRTM1, LRTM3, LRWD1, LSG1, LSM10, LSM11, LSM12, LSM14B, LSM4, LSM6, LSM7, LSMEM1, LSMEM2, LSR, LSS, LST1, LTA4H, LTAP1, LTF, LTK, LTN1, LTV1, LUC7L,
LUC7L2, LUC7L3, LUM, LURAP1, LURAP1L, LUZP1, LUZP2, LVRN, LXN, LY6G6D, LY75-CD302, LY86, LY9, LYAR, LYG1, LYG2, LYLDT1, LYPD1, LYPD2, LYPD5, LYPD6, LYPLA1, LYPLAL1, LYRM4, LYRM7,
LYRM9, LYSMD2, LYSMD3, LYSMD4, LYVE1, LYZ, LYZL1, LYZL2, LZIC, LZTFL1, LZTS1, LZTS2, LZTS3, M1AP, M6PR, MAB21L3, MAB21L4, MACC1, MACF1, MACO1, MACROD1, MACROD2, MACROH2A1, MACROH2A2, MAD1L1,
MAD2L1, MAD2L2, MADD, MAEL, MAF, MAF1, MAFB, MAFF, MAFG, MAG, MAGEA10, MAGEA11, MAGEA4, MAGEA8, MAGEB1, MAGEB16, MAGEB17, MAGEB18, MAGEB4, MAGEB5, MAGEC3, MAGED2, MAGEE1, MAGEE2, MAGEH1,
MAGI1, MAGI2, MAGI3, MAGIX, MAGOH, MAGOHB, MAGT1, MAK, MAK16, MALL, MALRD1, MALSU1, MALT1, MAMDC2, MAMDC4, MAML2, MAMSTR, MAN1A1, MAN1A2, MAN1B1, MAN1C1, MAN2A1, MAN2B1, MAN2C1, MANBA,
MANEA, MANF, MANSC4, MAOA, MAOB, MAP10, MAP1A, MAP1B, MAP1LC3A, MAP1LC3B, MAP1LC3B2, MAP1S, MAP2, MAP2K1, MAP2K2, MAP2K3, MAP2K4, MAP2K5, MAP2K6, MAP2K7, MAP3K1, MAP3K10, MAP3K11, MAP3K12, MAP3K13,
MAP3K15, MAP3K19, MAP3K2, MAP3K20, MAP3K21, MAP3K3, MAP3K4, MAP3K5, MAP3K6, MAP3K7, MAP3K7CL, MAP3K8, MAP3K9, MAP4, MAP4K1, MAP4K2, MAP4K3, MAP6, MAP6D1, MAP7, MAP7D1, MAP7D2, MAP7D3, MAP9, MAPDA,
MAPK1, MAPK11, MAPK12, MAPK13, MAPK14, MAPK15, MAPK1IP1L, MAPK3, MAPK4, MAPK6, MAPK7, MAPK8, MAPK8IP1, MAPK8IP2, MAPK8IP3, MAPK9, MAPKAP1, MAPKAPK2, MAPKAPK5, MAPKBP1, MAPRE1, MAPRE2, MAPRE3, MAPT, MARCHF10,
MARCHF2, MARCHF3, MARCHF4, MARCHF5, MARCHF7, MARCHF8, MARCKS, MARCKSL1, MARCO, MARK1, MARK2, MARK3, MARK4, MARS1, MARVELD3, MAS1, MASP1, MASP2, MAST1, MAST2, MAST3, MAT2A, MAT2B, MATCAP1, MATCAP2,
MATK, MATN2, MATR3, MAU2, MAVS, MAX, MAZ, MB21D2, MBD1, MBD2, MBD3, MBD3L1, MBD4, MBD5, MBD6, MBIP, MBLAC2, MBNL1, MBNL3, MBOAT1, MBTD1, MBTPS2, MC4R, MC5R, MCAT,
MCC, MCCC1, MCCC2, MCEE, MCF2, MCF2L2, MCFD2, MCHR1, MCIDAS, MCL1, MCM10, MCM2, MCM3AP, MCM4, MCM5, MCM6, MCM7, MCM9, MCMBP, MCOLN1, MCOLN2, MCOLN3, MCPH1, MCRIP1, MCRS1,
MCTP2, MCU, MCUB, MDFI, MDFIC, MDGA1, MDH1, MDH1B, MDH2, MDK, MDM2, MDM4, MDN1, MDP1, MDS2, ME2, ME3, MEAF6, MECP2, MECR, MED1, MED10, MED12, MED12L, MED13L,
MED15, MED16, MED18, MED19, MED20, MED24, MED26, MED27, MED28, MED31, MED4, MED6, MED8, MED9, MEF2A, MEF2C, MEF2D, MEGF11, MEGF6, MEGF8, MEGF9, MEI1, MEIOB, MEIOC, MEIS1,
MEIS2, MEIS3, MELK, MELTF, MEN1, MEOX1, MEP1A, MEPCE, MEPE, MERTK, MESD, MEST, MET, METAP1, METAP1D, METAP2, METRN, METRNL, METTL13, METTL14, METTL15, METTL16, METTL17, METTL18, METTL21A,
METTL21C, METTL22, METTL23, METTL24, METTL25, METTL25B, METTL26, METTL3, METTL4, METTL5, METTL6, METTL8, METTL9, MEX3D, MFAP1, MFAP3, MFAP3L, MFF, MFGE8, MFHAS1, MFN1, MFN2, MFNG, MFRP, MFSD11,
MFSD12, MFSD2A, MFSD6, MFSD6L, MFSD8, MGA, MGAT1, MGAT2, MGAT3, MGAT4A, MGAT4B, MGAT4C, MGAT5, MGLL, MGME1, MGMT, MGP, MGRN1, MGST1, MGST2, MIA2, MIA3, MIB1, MIB2, MICAL1,
MICAL2, MICALL1, MICALL2, MICOS10, MICOS13, MICU1, MICU2, MICU3, MID1, MID2, MIDEAS, MIDN, MIEF2, MIER1, MIER2, MIER3, MIF, MIF4GD, MIGA1, MIGA2, MIIP, MIMS1, MIMS2, MINAR1, MINAR2,
MINDY1, MINDY2, MINDY3, MINK1, MINPP1, MIOX, MIPEP, MIPOL1, MIR1-1HG, MIR9-1HG, MIS12, MIS18A, MIS18BP1, MISO1, MISP, MITD1, MKI67, MKKS, MKNK2, MKRN1, MKRN2, MKRN3, MKS1, MKX, MLC1,
MLF1, MLF2, MLH1, MLIP, MLLT1, MLLT11, MLLT6, MLPH, MLST8, MLX, MLXIP, MLYCD, MMAA, MMAB, MMACHC, MMADHC, MMD2, MMEL1, MMGT1, MMP11, MMP14, MMP15, MMP16, MMP2, MMP24,
MMP25, MMP26, MMP3, MMP8, MMS19, MMUT, MN1, MNAT1, MND1, MNMIP1, MNS1, MOB1A, MOB1B, MOB2, MOB3A, MOB3B, MOB3C, MOB4, MOCOS, MOCS1, MOCS2, MOCS3, MOGAT1, MOGAT2, MOGAT3,
MOGS, MOK, MON1B, MON2, MORC2, MORC3, MORC4, MORF4L1, MORF4L2, MORN1, MORN2, MORN3, MORN4, MORN5, MOS, MOSPD1, MOSPD2, MPC1, MPC2, MPDU1, MPDZ, MPEG1, MPHOSPH10, MPHOSPH6, MPHOSPH8,
MPHOSPH9, MPI, MPL, MPND, MPP3, MPP7, MPPE1, MPRIP, MPST, MPV17L, MPZL1, MPZL2, MPZL3, MRAP, MRAP2, MRAS, MRE11, MRFAP1, MRGPRD, MRGPRE, MRGPRG, MRGPRX2, MRI1, MRM1, MRM3,
MRNIP, MRO, MROH1, MROH2A, MROH2B, MROH8, MROH9, MRPL1, MRPL10, MRPL11, MRPL13, MRPL14, MRPL15, MRPL16, MRPL17, MRPL18, MRPL19, MRPL2, MRPL20, MRPL21, MRPL22, MRPL23, MRPL24, MRPL27, MRPL28,
MRPL3, MRPL32, MRPL34, MRPL35, MRPL36, MRPL37, MRPL38, MRPL39, MRPL4, MRPL40, MRPL41, MRPL42, MRPL44, MRPL45, MRPL47, MRPL48, MRPL49, MRPL50, MRPL51, MRPL52, MRPL53, MRPL54, MRPL55, MRPL57, MRPL58,
MRPL9, MRPS10, MRPS11, MRPS12, MRPS14, MRPS15, MRPS16, MRPS17, MRPS18A, MRPS18C, MRPS2, MRPS21, MRPS22, MRPS23, MRPS24, MRPS25, MRPS26, MRPS28, MRPS30, MRPS31, MRPS33, MRPS34, MRPS35, MRPS5, MRPS6,
MRPS7, MRPS9, MRRF, MRS2, MRTFA, MRTFB, MRTO4, MS4A1, MS4A13, MS4A6A, MS4A7, MS4A8, MSANTD2, MSANTD4, MSH2, MSH3, MSH4, MSH6, MSI1, MSI2, MSL1, MSL2, MSL3, MSLN, MSMB,
MSMO1, MSMP, MSN, MSR1, MSRA, MSRB1, MSRB3, MST1, MST1R, MSTN, MSTO1, MSX1, MSX2, MT-CO1, MT-CO2, MT-CO3, MT-CYB, MT-ND3, MT-ND4, MT1A, MT3, MTA1, MTA2, MTARC1, MTARC2,
MTBP, MTCH1, MTCH2, MTCL1, MTCL2, MTDH, MTERF1, MTERF2, MTERF4, MTF1, MTFMT, MTFR1, MTFR1L, MTFR2, MTG1, MTHFD1, MTHFD1L, MTHFD2, MTHFS, MTHFSD, MTIF2, MTIF3, MTM1, MTMR1, MTMR10,
MTMR11, MTMR12, MTMR2, MTMR3, MTMR4, MTMR6, MTMR8, MTNAP1, MTO1, MTPAP, MTPN, MTR, MTRES1, MTREX, MTRF1, MTRF1L, MTRR, MTSS2, MTUS2, MTX1, MTX2, MUC1, MUC15, MUC16, MUC2,
MUC3A, MUC4, MUC5B, MUL1, MUM1, MUS81, MUSTN1, MUTYH, MVB12A, MVB12B, MVD, MVK, MVP, MX1, MX2, MXD1, MXD4, MXI1, MXRA5, MXRA7, MXRA8, MYADM, MYADML2, MYB, MYBBP1A,
MYBL2, MYBPC2, MYBPC3, MYC, MYCBP, MYCBP2, MYCBPAP, MYD88, MYDGF, MYEF2, MYEOV, MYF5, MYG1, MYH10, MYH11, MYH15, MYH6, MYH7, MYH9, MYL10, MYL11, MYL12A, MYL12B, MYL2, MYL3,
MYL5, MYL7, MYL9, MYLK, MYLK2, MYLK3, MYLK4, MYMK, MYNN, MYO10, MYO18A, MYO18B, MYO1A, MYO1B, MYO1C, MYO1D, MYO1H, MYO3B, MYO5A, MYO5B, MYO5C, MYO6, MYO7A, MYO7B, MYO9A,
MYO9B, MYOC, MYOCD, MYOD1, MYOF, MYOG, MYOM2, MYOM3, MYORG, MYOT, MYOZ1, MYRF, MYRFL, MYSM1, MYT1, MZF1, MZT2A, MZT2B, N4BP1, N4BP2, N4BP2L1, N4BP2L2, N4BP3, NAA10, NAA11,
NAA15, NAA16, NAA25, NAA35, NAA38, NAA40, NAA60, NAA80, NAAA, NAALAD2, NAALADL2, NAB2, NABP2, NACC1, NACC2, NADK, NADK2, NADSYN1, NAE1, NAF1, NAGA, NAGPA, NAIP, NALCN, NAMPT,
NAMPTP1, NANOS1, NANOS3, NANP, NANS, NAP1L1, NAP1L3, NAP1L4, NAP1L6P, NAPA, NAPB, NAPEPLD, NAPG, NAPRT, NARS1, NARS2, NASP, NAT1, NAT16, NAT2, NAT8, NAV1, NAV2, NAV3, NAXD,
NAXE, NBAS, NBEA, NBEAL1, NBEAL2, NBL1, NBN, NBPF11, NBPF12, NBPF14, NBPF15, NBPF20, NBPF3, NBPF4, NBPF6, NBR1, NCALD, NCAM1, NCAM2, NCAN, NCAPD2, NCAPD3, NCAPG, NCAPG2, NCAPH,
NCBP1, NCBP2, NCBP2L, NCBP3, NCEH1, NCF1, NCF2, NCF4, NCK1, NCK2, NCKAP1, NCKAP1L, NCKAP5L, NCKIPSD, NCLN, NCOA1, NCOA3, NCOA4, NCOA5, NCOA6, NCOA7, NCOR1, NCR3LG1, NCS1, NCSTN,
NDE1, NDEL1, NDFIP1, NDFIP2, NDNF, NDOR1, NDP, NDRG1, NDRG2, NDRG3, NDRG4, NDST1, NDST3, NDUFA1, NDUFA12, NDUFA13, NDUFA2, NDUFA3, NDUFA5, NDUFA7, NDUFA8, NDUFA9, NDUFAB1, NDUFAF1, NDUFAF2,
NDUFAF3, NDUFAF4, NDUFAF6, NDUFAF7, NDUFB1, NDUFB11, NDUFB2, NDUFB3, NDUFB4, NDUFB5, NDUFB6, NDUFB7, NDUFB8, NDUFB9, NDUFC2, NDUFS2, NDUFS3, NDUFS4, NDUFS5, NDUFS6, NDUFS8, NDUFV1, NDUFV2, NDUFV3, NEBL,
NECAB1, NECAP1, NECTIN1, NECTIN2, NECTIN4, NEDD1, NEDD4, NEDD4L, NEDD8, NEDD9, NEFH, NEGR1, NEIL1, NEK1, NEK3, NEK4, NEK5, NEK7, NEK8, NELFA, NELFB, NELL1, NELL2, NEMF, NEMP1,
NENF, NEO1, NES, NETO2, NEU3, NEURL1B, NEURL2, NEURL4, NEUROD4, NEUROG2, NEUROG3, NEXN, NF1, NF2, NFAM1, NFASC, NFATC1, NFATC2, NFATC3, NFATC4, NFE2, NFE2L1, NFE2L2, NFE2L3, NFIA,
NFIB, NFIC, NFIL3, NFKB1, NFKB2, NFKBIA, NFKBID, NFKBIE, NFKBIZ, NFRKB, NFS1, NFU1, NFYA, NFYB, NGB, NGDN, NGEF, NGFR, NGLY1, NGRN, NHEJ1, NHERF1, NHERF2, NHERF4, NHLH1,
NHLRC2, NHLRC3, NHP2, NHS, NHSL1, NHSL2, NHSL3, NIBAN1, NIBAN2, NIBAN3, NICN1, NICOL1, NID1, NID2, NIF3L1, NIFK, NIM1K, NIN, NINL, NIP7, NIPA1, NIPAL3, NIPBL, NIPSNAP2, NIPSNAP3A,
NIPSNAP3B, NISCH, NIT1, NIT2, NKAIN1, NKAIN2, NKAIN4, NKAP, NKAPD1, NKD1, NKD2, NKPD1, NKX2-1, NKX2-2, NKX2-3, NKX2-8, NKX3-1, NKX3-2, NKX6-3, NLE1, NLK, NLN, NLRC4, NLRP10, NLRP11,
NLRP12, NLRP13, NLRP14, NLRP2, NLRP3, NLRP4, NLRP5, NLRP7, NLRP8, NLRP9, NLRX1, NMB, NMD3, NME1, NME3, NME5, NME6, NME7, NME8, NME9, NMI, NMNAT1, NMNAT2, NMNAT3, NMRAL1,
NMRK1, NMS, NMT1, NMT2, NMU, NMUR1, NMUR2, NNT, NOA1, NOAZFP, NOB1, NOBOX, NOC2L, NOCT, NOD2, NODAL, NOG, NOL10, NOL11, NOL4, NOL4L, NOL6, NOL7, NOL8, NOLC1,
NOM1, NOMO1, NOMO2, NOMO3, NONO, NOP10, NOP14, NOP53, NOP58, NOPCHAP1, NOS2, NOSTRIN, NOTCH1, NOTCH2NLA, NOTCH3, NOTO, NOTUM, NOVA1, NOX1, NPAP1, NPB, NPC1, NPC2, NPDC1, NPEPL1,
NPEPPS, NPFFR1, NPFFR2, NPHP1, NPHP4, NPHS1, NPHS2, NPIPA1, NPIPA3, NPIPB7, NPLOC4, NPM1, NPM2, NPM3, NPPC, NPR1, NPR2, NPR3, NPRL2, NPRL3, NPS, NPSR1, NPTX2, NPVF, NPY,
NPY1R, NPY2R, NPY4R, NPY5R, NQO1, NQO2, NR1D1, NR1D2, NR1H2, NR1H3, NR1H4, NR1I3, NR2C2, NR2C2AP, NR2F1, NR3C1, NR3C2, NR4A2, NR4A3, NR5A2, NRAP, NRARP, NRAS, NRBF2, NRBP1,
NRBP2, NRCAM, NRDC, NRDE2, NREP, NRF1, NRG2, NRGN, NRIP1, NRIP3, NRK, NRN1L, NRP1, NRP2, NRROS, NRSN1, NRSN2, NSA2, NSD2, NSD3, NSDHL, NSF, NSFL1C, NSG1, NSL1,
NSMAF, NSMCE1, NSMCE4A, NSMF, NSRP1, NSUN2, NSUN3, NSUN4, NSUN5, NSUN6, NSUN7, NT5C, NT5C1A, NT5C2, NT5C3A, NT5C3B, NT5DC2, NT5DC4, NT5M, NTAN1, NTAQ1, NTF3, NTHL1, NTMT1, NTMT2,
NTN1, NTN3, NTN4, NTPCR, NTRK1, NTRK2, NTRK3, NUAK1, NUAK2, NUB1, NUBP1, NUBPL, NUCB2, NUCLEOLIN, NUDC, NUDCD1, NUDCD3, NUDT1, NUDT10, NUDT11, NUDT12, NUDT13, NUDT14, NUDT15, NUDT16,
NUDT16L1, NUDT17, NUDT18, NUDT2, NUDT21, NUDT22, NUDT4, NUDT5, NUDT6, NUDT7, NUDT8, NUDT9, NUFIP1, NUFIP2, NUMA1, NUMB, NUMBL, NUP107, NUP133, NUP153, NUP155, NUP188, NUP210, NUP214, NUP35,
NUP42, NUP43, NUP50, NUP54, NUP62, NUP62CL, NUP85, NUP88, NUP93, NUSAP1, NUTF2, NVL, NWD1, NWD2, NXF1, NXF3, NXF5, NXN, NXNL1, NXNL2, NXPE2, NXPE3, NXPE4, NXPH2, NYAP1,
NYAP2, NYNRIN, OAF, OARD1, OAS1, OAS2, OAS3, OAT, OAZ1, OAZ2, OAZ3, OBI1, OBP2A, OBSCN, OBSCN-AS1, OBSL1, OCA2, OCEL1, OCIAD1, OCIAD2, OCLN, OCRL, OCSTAMP, ODAD2, ODAD3,
ODC1, ODF1, ODF2, ODF2L, ODR4, OFCC1, OFD1, OGA, OGDH, OGDHL, OGFOD2, OGFOD3, OGFR, OGFRL1, OGG1, OGT, OIP5, OIT3, OLA1, OLFM1, OLFM2, OLFML2A, OLFML2B, OLFML3, OLIG2,
OLIG3, OLR1, OMA1, OPA1, OPA3, OPALIN, OPHN1, OPN3, OPRK1, OPTC, OPTN, OR10A7, OR10AD1, OR10D3, OR10G3, OR10J3, OR10Q1, OR10R2, OR10S1, OR10V1, OR10X1, OR10Z1, OR11H4, OR13C3, OR13D1,
OR14K1, OR1B1, OR1Q1, OR1S1, OR1S2, OR2AK2, OR2B11, OR2D3, OR2K2, OR2M4, OR2T11, OR2V1, OR2V2, OR2W3, OR2Z1, OR4C15, OR4C3, OR4K1, OR4K15, OR4M1, OR4M2, OR4X2, OR51B5, OR51E1, OR51G1,
OR51J1, OR51M1, OR51Q1, OR51T1, OR52D1, OR56B1, OR5A2, OR5D16, OR5F1, OR5L1, OR5L2, OR5T1, OR5T2, OR5T3, OR5V1, OR6B1, OR6B2, OR6B3, OR6K3, OR6N2, OR6P1, OR7C2, OR8K1, OR8S1, OR8U3,
OR9K2, ORAI1, ORAI2, ORAI3, ORC1, ORC3, ORC5, ORM1, ORM2, OS9, OSBP, OSBP2, OSBPL10, OSBPL11, OSBPL1A, OSBPL2, OSBPL3, OSBPL5, OSBPL7, OSBPL8, OSBPL9, OSCP1, OSER1, OSGEPL1, OSGIN1,
OSGIN2, OSM, OSMR, OSTF1, OSTM1, OSTN, OTOF, OTOL1, OTOP1, OTOP2, OTOP3, OTOR, OTP, OTUB1, OTUB2, OTUD1, OTUD3, OTUD4, OTUD5, OTUD6A, OTUD6B, OTUD7A, OTUD7B, OTULIN, OTX2,
OVCH1, OVOL1, OVOL2, OXA1L, OXCT1, OXER1, OXLD1, OXNAD1, OXR1, OXSM, OXSR1, OXTR, P2RX1, P2RX2, P2RX4, P2RX5, P2RX6, P2RX7, P2RY1, P2RY10, P2RY11, P2RY12, P2RY13, P2RY14, P2RY2,
P2RY6, P3H1, P3H2, P3H4, P4HA1, P4HA2, P4HA3, P4HB, P4HTM, PA2G4, PAAF1, PABIR1, PABIR3, PABPC1, PABPC3, PABPC4, PABPC5, PABPN1, PABPN1L, PACC1, PACRGL, PACS2, PACSIN3, PADI3, PAEP,
PAF1, PAFAH1B1, PAFAH1B2, PAFAH1B3, PAFAH2, PAG1, PAGE2, PAGE2B, PAGE3, PAGE4, PAGE5, PAGR1, PAICS, PAIP2, PAIP2B, PAK1, PAK1IP1, PAK2, PAK4, PAK5, PAK6, PALB2, PALD1, PALM, PALM2AKAP2,
PALM3, PALMD, PALS2, PAM, PAN3, PANK2, PANK4, PANX1, PANX2, PAOX, PAPLN, PAPOLA, PAPOLG, PAPPA, PAPPA2, PAPSS1, PAQR5, PAQR6, PAQR7, PAQR9, PARD6A, PARD6B, PARK7, PARL, PARM1,
PARN, PARP1, PARP10, PARP11, PARP12, PARP14, PARP2, PARP4, PARP6, PARP8, PARPBP, PARS2, PARVA, PARVG, PASD1, PASK, PATZ1, PAWR, PAX2, PAX3, PAX4, PAX6, PAXBP1, PAXIP1, PAXX,
PBDC1, PBK, PBLD, PBRM1, PBX1, PBX3, PBXIP1, PC, PCARE, PCBD1, PCBD2, PCBP1, PCBP2, PCBP3, PCCA, PCCB, PCDH1, PCDH10, PCDH11X, PCDH11Y, PCDH12, PCDH17, PCDH19, PCDH7, PCDH8,
PCDH9, PCDHAC2, PCDHB1, PCDHB10, PCDHB11, PCDHB12, PCDHB14, PCDHB15, PCDHB16, PCDHB4, PCDHB5, PCDHB6, PCDHB7, PCDHB8, PCDHGC4, PCED1A, PCED1B, PCGF1, PCGF3, PCIF1, PCK1, PCK2, PCLO, PCM1, PCMTD1,
PCMTD2, PCNA, PCNP, PCNT, PCNX3, PCNX4, PCOLCE, PCOLCE2, PCP4, PCSK1, PCSK1N, PCSK2, PCSK4, PCSK6, PCTP, PCYOX1, PCYOX1L, PCYT1A, PCYT1B, PCYT2, PDAP1, PDC, PDCD10, PDCD11, PDCD1LG2

Gene set: Bronchus
